# MTNR1A IDG GPCR ARCHS4 coexpression

Organism: Homo sapiens
Source: Enrichr library ARCHS4 IDG Coexp
Set type: genes whose expression correlates most with the named gene across public RNA-seq samples
Resource: http://amp.pharm.mssm.edu/archs4

Genes (299):
ABHD17AP5, AC002553.4, AC005943.2, AC006987.4, AC009299.5, AC069513.1, ADAMTS3, ADCY10, ADGRV1, AEBP1, AGAP13P, AGAP14P, AGAP4, AGAP5, AGAP7P, AMY1C, ANP32E, AP000349.1, AP000349.2, ARHGEF34P, ARHGEF35, ARHGEF5, ARMCX2, AXIN2, B3GNT7,
BNIP3P17, C5orf47, CCL3P1, CDO1, CEBPZ, CKMT1A, CLEC18C, CNKSR1, COQ3, CPLANE2, CSTF1, CT476828.21, CT476828.5, CT47A12, CTAGE15, CTAGE4, CTAGE6, CTAGE9, CTC-425K20.1, CTC-512J12.6, CYP21A1P, CYP21A2, CYP26A1, DKK4, DNAI7,
DNM1P47, DPRXP1, DSG4, DSPP, DUOX2, DUX4, DUX4L17, DUX4L19, DUX4L26, DUX4L34, DUX4L7, DUXB, EIF2S3, ELOA3BP, ELOA3DP, ELOA3P, ERCC6L, ERVV-1, F8A2, FAM47C, FAM86GP, FAM90A1, FAM90A12, FAM90A23, FAM90A24,
FAM90A25P, FAM90A4P, FAT3, FBXO47, FOXD4L1, FOXD4L4, FPGT, FRMPD2B, FSHR, FUT3, FUT6, GAGE10, GAGE12B, GAGE13, GAGE2A, GAGE2E, GAL3ST2, GHRHR, GOLGA6B, GOLGA6L4, GOLGA8DP, GOLGA8EP, GOLGA8H, GOLGA8K, GOLGA8Q,
GOLGA8R, GTF2H2C_2, GTF2IP5, GXYLT1P4, HIGD1AP16, HRNR, HS6ST1P1, IGKV1OR-2, IKBKGP1, IRX6, ITGB8, L1TD1, LL0XNC01-116E7.4, LPA, LYPD2, MAGEB3, MAGOH2P, MBD3L3, MIA-RAB4B, MMP20, MTCO3P9, MTND2P21, MTND4P32, MTNR1B, MUC12,
MUC2, MUC20, MUC20P1, MUC22, MUC4, MYH11, MYH14, MYO5B, NAA15, NBPF10, NBPF12, NBPF19, NBPF20, NBPF26, NBPF2P, NBPF4, NBPF6, NBPF9, NDUFC1, NKAIN3, NPIPB11, NPIPB8, NPM1, NPM1P17, NPM1P27,
NTRK2, NUP210L, NUTM2A, NUTM2B, NUTM2D, NUTM2HP, NXF2B, ODAD2P1, OR2A4, OR4F3, ORC3, PALB2, PCDH15, PCDHB8, PI15, PIGFP2, PKD1L1, PKD1P1, PLSCR2, POM121L6P, POTEB, POTEG, POU5F1P4, PPA2, PPIAL4F,
PPIL4, PPIP5K1, PPP1R1B, PPP2R2A, PRAMEF11, PRAMEF14, PRAMEF20, PRAMEF25, PSG8, PSMA3, PSMA4, PTCD3, RAP1BP1, RBBP4P2, RBM25, REG1A, REG1CP, REXO1L1P, REXO1L6P, REXO1L8P, RFPL2, RGPD3, RGPD4, RGPD8, RIOK2,
RIPPLY1, RLN1, RP11-1023L17.2, RP11-1319K7.1, RP11-195E2.2, RP11-20L24.1, RP11-231C14.4, RP11-255H23.2, RP11-326L17.1, RP11-337A23.5, RP11-347C12.1, RP11-351O1.4, RP11-368J21.3, RP11-3K24.2, RP11-428P16.3, RP11-475I24.1, RP11-497H16.5, RP11-530A18.1, RP11-578F21.6, RP11-57C19.6, RP11-686D22.7, RP11-697H9.5, RP11-708L7.9, RP11-74E24.2, RP11-758I14.3,
RP11-823P9.3, RP11-950K24.2, RP11-958N24.2, RP11-95P9.1, RP11-96C23.11, RP11-974F13.5, RP4-559A3.7, RP4-803A2.2, RPL21P3, RPL23AP84, RPS8P6, RPTN, RRP15, SACK1E, SCN10A, SET, SLC17A8, SLC35E2A, SNX6P1, SNX7, SPATA31A1, SPATA31A3, SPATA31A5, SPATA31A6, SPATA31A7,
SPATA46, SPDYE15, SPDYE6, SPINK1, SSB, STH, STRC, STRCP1, TAS2R13, TBC1D3B, TBC1D3C, TBC1D3I, TBC1D3P1, TBCAP2, TBCE, TBX22, TECTA, TERF1, TERF1P2, TLK1, TMEM117, TMEM87A, TMPRSS11GP, TNXA, TP53TG3,
TRIM49D1, TRIM49D2, TRIM51BP, TSPAN6, UBE2CP1, USP17L11, USP17L2, USP17L22, USP17L6P, USP17L7, USP44, VCX3A, YWHAZP7, ZIC2, ZMYND19P1, ZNF239, ZNF469, ZNF480, ZNF526, ZNF559, ZNF670, ZNF708, ZNF799, ZW10
